Organism: Homo sapiens
Source: Harmonizome dataset Allen Brain Atlas Adult Human Brain Tissue Gene Expression Profiles
Set type: tissue
Association: gene-tissue associations by differential expression of gene across tissues
Measurement: gene expression by microarray

High expression (1157):
VENTX RAB4A SLC19A4P UBL4B TAFA4 CPLX3 AMOTL1 PITPNC1 TMEM131 SLC6A1 HCN4 VAMP2 NKD1 SMCO2 DMBX1 RASSF3 OPRL1 MYPOP KITLG ASCL2 ITGA5 MAMDC2 GRIN2D FKBP4 OVOS1P
FZD9 IRAG1 MIMS2 WNT5B ANHX LRP4 XYLT2 GALM KCNK13 SELE COL4A3 CDH6 TPP2 BCHE NPPC EEF2KMT DEFA5 LOC100289350 TMEM65 C3orf70 ATP2A2 PTN MUC3A MRC2 CHRNA4
SESTD1 TRABD2A LOC727799 ENPP5 GABBR1 CELF2 CYP27C1 VASH2 THSD7A SPHAR SLC67A1-AS LOC388849 ST8SIA4 GALNT14 CXCL3 GLRA3 SOX14 LRRTM1 ZNF155 ZBTB26 SESN3 ABHD11 GIMAP1 MMP28 MAGEB1
CTNND1 PIK3CD NOD2 SLC2A13 DLGAP3 HTR7 DENND2D B3GNT7 GDF10 ASIC4 CASQ2 LRRC41 SPTSSB COL10A1 FAM20A ZNF423 CPNE7 PLCH1 BCORP1 SEMA4G SERPINA6 PLA2G4F PHF12 ADRA1D ATAD2
STUM CIT CHPT1 TCF7L2 POLR1G VEGFC TMEM50B RGS8 SLC43A2 VANGL1 MTSS2 SLC16A14 MATN3 GRIP2 MCUR1 C5orf58 FAM20C INPP5A ZMAT4 MYO1B PCDHB13 LIPG ZNF157 PCDHB5 KRTAP19-8
SPRY4 ADGRA1 PARVB MTMR7 KIT HDAC9 TMX1 TSPAN12 PLA2G15 NEXN PTPN3 RBBP8NL PRKG2 OSBPL5 CDADC1 CSHL1 CILK1 AIRIM GSR EPHX1 TOX3 TBK1 KIAA0319 AKR1C3 TGFBR1
TP53I3 IGSF3 OR2W5 P2RX3 RGS3 SMIM3 HOMER2 VOPP1 PLAGL1 PHACTR2 PALM2AKAP2 NPHS2 WNT3 FFAR4 C16orf78 TAS2R39 DKK2 CAMK2D PTPRJ OR5L2 LOC100129781 VSIR ABHD12B CNTN4 ADGRG6
NTNG1 MED19 SHISA9 DIPK1C CLMN GSG1L PCOLCE2 FSTL4 OR13C4 FAM194C PTPN4 NRP1 SYNPR AUTS2 SP5 SMCR8 NDUFAF4 C1RL DEPTOR CTSC TAL1 OTUB2 LEF1 TEX56P FAM86B1
RGS16 WDTC1 SOAT2 COPS9 LASP1 STK35 PTAR1 HOXB13 GPR161 CYLD DKKL1 FAM86C1P ETV6 TOM1 CARD11 ABCA9 HABP2 TRIM8 CIMAP1D PCDHB10 CD4 BMP5 SSR3 NEU4 SPATA2L
SHISAL1 GRIK1 P2RY4 ANKRD2 FZD10 RORA B3GLCT SIM2 RDH12 LOC401913 TMEM86A NF1 PRKCH RASL11A SCGB1A1 SEMA3E CFL1 METRNL ELMO1 CHRNA3 LRP8 EPN3 ST8SIA6 RNF44 ILDR2
MMGT1 CACNA1G SLC38A8 TMEM41A ASAP1 GPR4 CACHD1 VCY CHAC1 LCNL1 SHD PF4V1 SEPTIN6 PCP4 COXFA4L3 BLTP1 DNAH17 LCE1C NPR1 BAALC CHST2 TNFSF13 CST3 PANK1 GJB6
FAM110A WLS NCR1 CAPRIN1 BIN1 SLC5A6 ACSS1 OTUD6A CCBE1 SHOX2 KCNK7 RTN4RL1 TRIM35 RPEL1 CST5 CD3E PRELID2 RNF182 CACNG1 NOG SPSB4 ZDHHC22 MAPRE2 PCDHB14 ZNF114
BDH2 DTX2 RASSF5 OTX2 QRFP GTF2IRD1 ITGA6 GDPD5 SPOCK1 ACSL3 HMGB3P24 LOC646513 UXS1 GLI3 TAP1 PTPRZ1 CHRNA2 PITPNM1 FJX1 HDGF CAPN10 CTSH SPOCK2 COL4A4 NOTCH2
SCAMP1 LHFPL3 CNKSR3 C22orf15 FAM182B PAQR9 HCN2 THSD4 NKX2-3 GRAMD2A PROX1 KNDC1 SHANK3 CRIPTO SCAF1 FRAS1 MARCHF3 AKNA GREM2 ALDH4A1 PAX4 TANC1 GBP6 EFNA2 TMED5
ITM2A WFDC10B DEFB124 DECR1 UBE2V2 TSPAN2 SHISAL2A LKAAEAR1 TEX30 COX6A2 CREB3L1 RSPH6A KLF12 GDF7 LINC02897 CTRB2 DBP UBE2D1 PTPN22 ROBO1 WNT2 IFITM5 HMX2 DPP3 RAVER2
ANKRD34C SYNDIG1L ABTB3 GALNTL6 TSPAN14 ALOXE3 RUNX1-IT1 TFCP2L1 FEM1C SOX21 CPA5 ARTN NAT14 XCR1 OR4D6 PAMR1 OR7G1 VPS9D1 UCN3 SH3BGRL2 WNT4 REEP6 SYCE3 ISG15 OPRM1
TRIM29 RGS7BP SDC1 SLC34A2 CRH SH3KBP1 FGF3 HNF4A GNRHR BSG APOA1 SLC1A7 NOTCH2NLA ALPP TCF7 LRP1 TFDP3 LOC401480 EGFLAM AAK1 ADAMTSL1 CSPG4 NTS ACER2 NIPSNAP2
MCF2 SPDEF STING1 OPN1MW CREB3L3 NOL6 PDGFRL ERCC2 DGKH H1-7 CAPN13 NLGN4X SMIM22 IL1RAP MANEA LRTM2 PROSER2 MGC12916 CASZ1 UMOD SYT9 IL1RAPL1 KMT2D ACTG1P4 ZNF362
TMEM108 SSTR3 TAF11 PPM1L HMGB3P30 ARID5A CT47A11 SLC8A3 ACP3 BBS7 CHRM2 LOC440434 FAM86C2P LINC00654 CAV2 BMP7 OTX1 CSF3R ZNF341 VAV3 PPP1R14B NKX1-2 DMRTA1 KCTD17 HELZ2
DEFB1 NR2F2 CA12 FAM151A ARHGAP18 MISO1 TMOD3 TINCR HNRNPKP3 RASGRF1 ADARB2-AS1 RAC3 VSX1 LOC401021 LOC100418883 GFRAL TMEM175 COA4 ZBTB12 ARSF COL1A1 ADCY8 DDAH1 COLEC10 LOC90246
EPS15L1 LEF1-AS1 STK24 ICAM3 TEDAR MAFG-AS1 PTPRS TMEM119 CFAP65 ARSA OR2H1 TNFAIP6 ADARB2 PHGR1 CYP17A1 LHX9 B4GALT6 THOC6 WT1-AS PLEKHF1 GCLC CEACAM20 PCDHB3 HNF1A-AS1 PLEKHJ1
FZD8 FERMT3 LYPD3 CTHRC1 CALML3 TRPC3 LCE6A ATXN1L PFKFB2 KRTAP2-4 OR10A2 TMEM232 ASTN2 RHOT1 PLAUR AKR1C4 HNRNPAB TMEM191B POLR2J2 FGA LRRC49 PRXL2A PRR15 GIPR LOC339059
AVPR2 RAMP2 FIBCD1 H4C13 FZD10-AS1 LINC02913 TRAPPC14 CXCR2P1 PDE3A H2AB1 RNF20 SLC46A1 NPL CITED2 RBPMS2 CTXN3 PERM1 MAPKAPK3 GASK1B NANS SAMD5 OR11H4 PAX9 SNX7 KRT3
PFKL OR1I1 TBC1D27P BPIFB2 PTGIR ERGIC1 TNXB CYP1B1 LRRTM2 GGCT SH2D4A CASP8 HRH3 FGF18 SOCS6 MYL6 MMP15 DPYS EGFR FOXB2 PTPN7 CACNA1C NYX CADM4 SURF4
ARHGEF11 MYRF-AS1 TFE3 ZEB1 EVX1 TBXT FCN1 NDUFS4 CCDC71L OR10G2 BRD3OS DLX4 PEAK1 H1-9P DDX10 RASGRP2 OR3A2 LOC393078 MYOG NOS3 DLX3 H3C12 HES4 TMF1 PLCG2
MAMSTR ZDHHC14 SLC6A11 ALPG N4BP3 ACTR2 ZNF812P ANKRD53 GJC1 FBH1 VSIG10L CAPZB NDOR1 ZNF775 BAAT SLC6A13 LCE3E EPHA1 RSU1 TMEM277P C2CD2 RNF113B ATP10A ENHO HMGB3P1
MAGEC2 OR2A5 PPP1R11 RNF126 SLFNL1 S100A14 DBNDD1 QTGAL ZNF843 CHST10 DPP6 ASB16 ULBP1 OTOS AQP2 GABBR2 RTTN GPA33 GATA3 ASCL5 CSAG3 PLA2G5 UBTD1 STXBP6 WNT3A
C16orf54 ADH4 CGB2 CASP16P BCCIP KCNJ14 TBKBP1 ZNF225 GGNBP1 CD79A KSR1 SHISA6 MRGPRG-AS1 MARCO PSPH TP53 PDE5A LOC100130256 EML4 GCSH B3GNT6 GOLPH3 CCL24 BROX NR2F1
MAGEA5P CPNE9 P2RY2 FCER1G C1QTNF2 LTA INPP4B TGFBR2 CD7 GULP1 SUSD4 ZBTB7C-AS2 SHANK2-AS3 ITPR2 MOS GNRH2 EPSTI1 NCEH1 SYDE1 AOC1 PPFIBP1 PSORS1C2 CCL16 OR11A1 GPR78
NSDHL DYRK1B UTF1 MKI67 GLUL MID2 MB CDC42 OTUD1 ASB16-AS1 LOC389842 LOC442293 ODAM ZNF579 MCHR2-AS1 F11 SNX5 SIRPB1 DMWD DBX2 CYP2J2 LRRN1 HCN3 CDK3 ATP13A5
FFAR1 FBXL19 ARID5B YDJC MRPL35 LINC00479 MEGF9 MLNR LSAMP PYGL TMEM37 TUT1 UROS TMEM82 HMGCS2 CRYBG2 RP1L1 RHPN2 TLK1 LOC389199 PDCD5 AURKB SPRR2E CTSK SCIMP
ZNF684 RASL10B USP6NL STARD7 ZNF284 ZNF718 DENND4B KIF4A AKR1B10P1 CYP4F2 CASP7 DLEU7 LINC02914 PARP10 SOFU1 GTF2H3 CACNG4 MANSC1 BUD31 RBBP9 ZDHHC5 RBM22 LOC392352 FAR2P1 REXO1
TBC1D10A CCDC85B PABPC5 MSLN SUCLG2 OPA3 CD81 MYL11 PDE4D POLM GUCY1A1 FAM86B3P TOX2 FLJ32790 MAP1S MECOM USP27X-DT PLOD1 UGDH GCM1 ZNF404 TEX44 TSPAN10 GAS8-AS1 LOC100129455
TPD52 PPIAP26 EPHX3 LCE1E DCANP1 C21orf58 CCND1 TM6SF2 DYNC1LI1 HEBP2 VPREB1 VPS36 AKR1C1 TRIM63 GML C3orf22 WFDC3 NUDT22 FBRSL1 FAM30A SLC24A3 YTHDF3 CDCA3 PEX10 PTGES2-DT
KRTAP12-4 AQP7P1 SLC1A1 PAPPA LYPD6B CLDN12 CYB561A3 LINC00852 GYPC FGF13 NKX2-6 F7 ZSWIM4 ZNF703 GPR85 SSU72P1 OR10H2 NDRG2 FAM43B HMGA2 JADE3 C1orf54 LOC554207 EPHA8 DNAJB13
H2AC1 ART5 CACTIN STS KRT13 B4GALT2 DCN GPAM UBE2O ZNF730 DCUN1D1 ARHGAP44 LINC00608 GJA4 CNGB1 PDZD11 PCDHGA1 SPON1 EPHX2 CRYBB3 EFCAB3 IL36A TMEM72 COL23A1 PHKB
ETFDH LOC643438 LMO7DN KRTAP23-1 ZNF479 ZFHX3 SMPX IGSF9 KRTAP6-1 SLC67A2 FOXE1 ZNF746 CTRB1 CHRNB2 DDX10P2 PPM1J CXCL11 HS6ST3 PHETA2 XIRP2 POLE2 SLC22A6 SPINK7 AMER2 TRIM10
MROH6 STK38L CYTH2 LRRC66 FAM47C KRT81 KYAT3 NDUFA6 PRB3 SLC17A6 S1PR4 CPNE4 DARS2 SYT11 S1PR2 RAB8B GKN1 HAAO EYA1 SLC19A1 LINC00671 EQTN IDI1 GPR152 KRTAP5-1
LIME1 KRTAP10-9 GJD3 HCG9 KIR2DL4 SLFN12 DNASE1L3 S100A16 CAMKMT TRIM49B SP6 MCCC2 ACTA1 POLR2A ZNF385A ATP1B4 PDLIM5 HSPA1L NPSA C20orf141 GEMIN7 APOC1 LOC284648 PEBP4 RTL4
MOB3B BPIFB3 UPB1 WFDC12 SULT1C2 LBX2-AS1 SLC12A7 KLHL5 GNAO1 SPACA1 HS3ST3A1 PLIN4 DGKQ LINC00923 DPY19L2P4 KLHL41 INHBC TLCD5 RSPO3 KDELR1 TONSL IMPA1 DCD KRTAP10-6 LY6G5C
PYY C18ORF21 FLJ36848 LAMA1 LOC643387 SDCCAG8 LOC113230 CYP11B1 LRRN2 ATP1A2 ATP5PB SLC18B1 MSLNL SGPP2 DISC1 COL6A3 CILP IFNL3 LRRC17 ATP2C1 KCNA5 VASN RILP SUPT3H TBATA
C9orf163 ANKRD45 PYY2 LOC100286895 SOX7 TDRG1 PTGER2 LOC650157 LRRC4B GUCA2A INHBB CABP5 C2CD4A CHST11 CTBP1-DT MTND4P12 LFNG ZNF788P LINC02693 PPT1 YWHAE ZNF358 DHH ZBTB42 RNF183
GALR3 KRTAP10-11 SGCB CYFIP2 BZW1 RAB6C DYTN LINC02716 PLXDC2 SLC7A2 LOC401777 TPT1P13 ATP6V0A4 NMRAL1 CLCN1 FNDC11 ROPN1B HOXC12 GIMAP4 LINC00957 NRSN1 SEZ6L ZNF710 ZNF260 FGF4
KCNH5 VWA8 THBS4 LRRC32 ADAM12 NFIL3 RAB3C SNRNP70 RIPK1 PP14571 KCNC2 ASAH1 DAPL1 FAAP24 IPO4 CLIC3 EVPL LOC100128364 F9 STPG1 TRPC5 TMEM278 ADRA2B SHOX RAET1K
NR5A2 MPZ MYL2 EXOC3L2 LGALS14 INTS1 TAFA5 ARHGAP5 SMCR5 FERD3L MGC34800 EIF4EBP2 TMEM239 LRRC10B ADRA1B ZKSCAN3 FCGR3B HSDL2-AS1 PLAC4 WNT6 HMX3 SH3BP2 CBLC ZWINT ZFPM1
SOS2 OPN3 EXTL2 SRP14P1 GPR37L1 NEUROG1 NEU3 LRRC72 URAD DNAI2 ATP5F1C RAB42 STRIP2 CNGA1 KRTAP10-8 RBMY1A1 SERPINE2 UCN2 SP7 FRMD1 SPTBN1 TAPBPL EMC6 SLC25A48 DDX19A
RPE65 CARMN HBG2 GJB2 SEC24C PTCRA MYBPH

Low expression (445):
SGSM1, MPP3, CCDC28A, INO80C, TNPO1, PLEKHO1, SFI1, ST7, KNSTRN, TWF2, MBLAC2, EXO5, KRT18, USP47, USP37, MRPL49, GCC1, TSG101, TYW1, MPP7, TAF1B, AP1S2, KANSL3, DET1, RAE1,
CCDC59, ZNHIT6, HILPDA, SARNP, PIP5K1B, KLRG1, ZWILCH, ETNK1, SSTR2, TEX10, TBC1D9B, LOC100128239, C2orf15, LOC100287869, KDM1A, MTR, AMZ2, UIMC1, ZNF554, RNF149, SAAL1, SNCA, EPHA7, SLC36A4, FRAT1,
NEGR1, SMIM8, CLEC4G, SSR4P1, SLC7A14, PTPRU, SRRT, LOC100049716, CRIP3, HGSNAT, LINC00115, IFT172, HDDC2, SETDB2, PRINS, EMD, PUS7L, LYSMD3, MAPDA, CCDC149, ZNF331, EPG5, MSH2, PSMB7, AP4B1,
FIGNL2, GSE1, COX19, MTIF3, OPTN, ITGA2B, NR4A3, DDX27, CD8A, LRRC70, MSL3, NVL, GPX3, ALG6, LOC400684, GMCL1, SCAPER, LRRC37BP1, SIPA1L1, EPM2AIP1, RILPL1, SYNCRIP, IPO5P1, RFC3, TTC13,
DCP2, PRKAA2, STK38, PARG, DGUOK, C2orf69, ACSM3, C1orf174, MTCL1, ZNF611, SLC4A11, RAD51D, SHF, ZDHHC18, PIAS1, TMEM128, TBC1D5, TCEAL4, RNF32-DT, PEG10, TMEM61, KBTBD11, ASCC1, SCPEP1, EFNB2,
ABL2, FOXP4, TSN, EIF4A1, NAA35, CTXN2, DNAJC30, PAFAH1B3, LOC643201, PHF13, CDAN1, NCOA7, KNTC1, LTA4H, RGS9, SPARCL1, IL27RA, TSLIG3C, PRKY, LDAF1, NAAA, HCG4, PHACTR1, SPEN, KCTD20,
CSE1L, PARP11, TXNL4B, DSN1, PCNT, SLC25A44, FCRLB, ZMYND10, POLE3, ARMC8, MST1P2, CD274, TDRP, PATE2, LXN, MPPED2, CDK13, NPTX1, RIPOR2, GFRA2, ZNF497, HEXD, PAPOLG, GTF3C4, RPAIN,
NSUN5, CA5B, STAT2, NUPR2, CNIH4, KRT18P55, ADAM17, EIF3A, COMMD3, LCMT1, KIF1B, SAP18, FBXO25, FAM228A, RYR2, MMAB, OR2L3, CCNH, SETD4, MST1, STAC2, URB1, SNAPC5, ZNF135, SCGN,
VAPA, PNOC, VSIG8, ABCC5, FIGNL1, FKBP11, PARPBP, PRPS1, KLLN, FBXO46, B4GALT5, RBM8A, LRRC28, ZC3H15, CRYM, CEP250, TTC21B, C8orf34, CD59, ZSWIM7, PRRT4, NHLRC1, THRA, LOC100272217, EIF4A1P6,
CSKMT, HERC4, TECPR1, CD24, TRIM52, BICRAL, EXOSC2, NOVA1, ADCY6, NPM2, ABCC8, GAA, CCT2, ZRANB2, KIDINS220, RC3H1, PTTG2, IGF2R, EXOG, VCL, GRB2, STRADA, LOC202181, WDPCP, TSPAN19,
GPNMB, TBC1D14, DIAPH1, SS18L2, RAD54L, BET1L, TDRKH, CDK11A, TMEM185A, EPCAM, MLLT10, NOL4L, PJVK, DDX39B, DNAJC3-DT, IAH1, HK1, ANKRD18B, KRT18P65, ODC1, RPL28, RBFA, PNMA3, HSF2, ELAC2,
RASGEF1A, PRPF19, GFPT2, RABL2A, ZBTB11, LINC00205, STK4, GOLGA5, MLH1, SMPD4, ANAPC10, VPS37A, SPG21, PDCD7, DDB2, GON4L, CUL4B, SAYSD1, EIF3L, WDHD1, OR2L8, SSUH2, RBMX2, DKC1, PLAC8L1,
FOSL2, LINC01341, PLEKHM3, SEH1L, LTO1, STAMBPL1, HMCES, UBFD1, SUPT7L, DCLK1, SNX31, NKTR, VILL, EIF2B5, FAM184A, WDSUB1, GABPB1-AS1, DTX4, IL11, GTPBP8, FAM95C, THSD7B, GRK6, NEBL-AS1, RABGAP1,
IFNGR2, ASB1, YJU2B, AARS2, NBN, CNTNAP3, MACF1, INTS10, LOC644083, KLHDC1, OBI1, ZNF25, CNPY3, GAR1, PLGLB1, LNP1, RPL7A, DNAJC27, BAIAP2, MXD1, PRMT9, SIRAL2, CSAD, E2F6, SLC6A15,
MIS18A, ICE1, RPA2, DDX47, SSU72, METAP2, FANCD2, DNAJC8, LOC155060, NEMP1, ZBED11, ARMCX4, UBASH3B, LOC100289230, ZDHHC8BP, DNAJC2, CARS2, NUP205, PPIG, CHIC2, NUP107, RPS2, XKR6, CCDC110, BRCC3,
TRMT6, MALT1, MPHOSPH8, PEX11B, ZNF236, ZFP62, NDST3, MAN1C1, ORC2, CCDC144NL, INTS3, FBXO38, HDAC6, ERICH1, EIF4A2, KLC3, SERP2, GTF2B, GOLGA7B, WDR11, CRSP8P, PIGG, TTC27, WDR82, CCDC82,
CRCP, EXOC8, ANKLE2, ZNF280C, SQSTM1, MYLK4, GSTA1, HSF4, CABP1, ORMDL1, TNNC2, EIF4B, SLC12A1, C1orf50, XTBD1, ZBED8, DTL, IQCB1, SUSD6, KLHL8, LOC644662, PRR16, ATG2A, R3HCC1L, DONSON,
RRM1, GNG4, EGR4, TOMM70, UCHL5, MICU2, CTBP2, STIM2, BPTF, MZF1, CACNA1I, DYNC2I1, STRADB, FANCM, EDRF1, EXOC7, SND1, PRKCI, ZER1, SSBP3

Gene set: anterior group of nuclei, right
